microRNA set: TLR1
Species: Homo sapiens
Database: miEAA, NPInter mature

microRNAs (10):
hsa-miR-106a-3p, hsa-miR-106b-3p, hsa-miR-1306-3p, hsa-miR-135b-5p, hsa-miR-20b-3p, hsa-miR-340-5p, hsa-miR-4644, hsa-miR-519d-3p, hsa-miR-526b-3p, hsa-miR-93-3p
